fad
Homo sapiens, Harmonizome dataset GeneRIF Biological Term Annotations

A flavin adenine dinucleotide that has formula C27H33N9O15P2. (Chemical Entities of Biological Interest Ontology, CHEBI_16238)

Set type: biological term
Association: gene-biological term associations from literature-supported statements describing functions of genes
Measurement: association by literature curation

Genes (28):
MTRR, SLC25A17, KDM1B, GCDH, NOX4, RFK, TXNRD1, CYBA, P2RX7, CREB1, FLAD1, NQO1, NQO2, L2HGDH, GSK3B, CYBB, PSEN1, ERO1B, ITPR1, RNLS, APP, MAOA, FMO3, POR, DLD,
PSEN2, CYP19A1, DAO
